omega peptidase activity
Saccharomyces cerevisiae S288C, Gene Ontology annotations

Catalysis of the cleavage of non-standard peptide bonds releasing substituted amino acids such as pyroglutamate or cleave isopeptide bonds, such as many deubiquitinating enzymes.

Identifier: GO:0008242
Parent terms: is a peptidase activity
Child terms with annotated genes: glutathione gamma-glutamate hydrolase (3)
Aspect: molecular function
Evidence codes: IBA biological aspect of ancestor; IGI genetic interaction

Genes annotated directly (3):
- DUG1 (metallodipeptidase): enables, IGI with ECM38 PMID:17179087; IGI with MET17 PMID:17179087
- DUG2 (glutamine amidotransferase subunit DUG2): enables, IGI with ECM38 PMID:17179087; IGI with MET17 PMID:17179087
- DUG3 (glutamine amidotransferase subunit DUG3): enables, IGI with ECM38 PMID:17179087; IGI with MET17 PMID:17179087; IBA

Further genes annotated to more specific terms (1):
- ECM38 (gamma-glutamyltransferase)
